stem cell proliferation
Canis lupus familiaris, Gene Ontology annotations

The multiplication or reproduction of stem cells, resulting in the expansion of a stem cell population. A stem cell is a cell that retains the ability to divide and proliferate throughout life to provide progenitor cells that can differentiate into specialized cells.

Identifier: GO:0072089
Parent terms: is a cell population proliferation
Child terms with annotated genes: hematopoietic stem cell proliferation (6); mesenchymal stem cell proliferation (2)
Aspect: biological process
Evidence codes: IEA electronic annotation

Genes annotated directly: involved in, IEA (7):
ABCB1, RNF43, ZNRF3, TRIM71, DSG2, CD34, NES

Further genes annotated to more specific terms (7):
- ARIH2 (ariadne RBR E3 ubiquitin protein ligase 2)
- ETV6 (ETS variant transcription factor 6)
- SCRG1 (stimulator of chondrogenesis 1)
- SFRP2 (secreted frizzled related protein 2)
- SIX2 (SIX homeobox 2)
- WNT2B (Wnt family member 2B)
- WNT5A (Wnt family member 5A)
